floor plate formation
Danio rerio, Gene Ontology annotations

The formation of a ventral region of glial cells in the neural tube that provides inductive signals for the specification of neuronal cell types. The floor plate is evident at the ventral midline by the neural fold stage.

Identifier: GO:0021508
Parent terms: is a anatomical structure formation involved in morphogenesis; part of ventral midline development; part of floor plate morphogenesis
Aspect: biological process
Evidence codes: IGI genetic interaction; IMP mutant phenotype

Genes annotated directly (9):
- foxh1 (forkhead box H1): acts upstream of or within, IMP PMID:10694427
- gli1 (GLI family zinc finger 1): acts upstream of or within, IGI with ZFIN:ZDB-GENO-070712-7 PMID:12508225; IMP PMID:17045256
- mib1 (MIB E3 ubiquitin protein ligase 1): acts upstream of or within, IMP PMID:17045256
- nkx2.2a (NK2 homeobox 2a): acts upstream of or within, IMP PMID:17045256
- sap130a (Sin3A associated protein 130 a): acts upstream of or within, IGI with ZFIN:ZDB-MRPHLNO-151116-6, ZFIN:ZDB-MRPHLNO-151116-7 PMID:25533962
- sap130b (Sin3A associated protein 130b): acts upstream of or within, IGI with ZFIN:ZDB-MRPHLNO-151116-6, ZFIN:ZDB-MRPHLNO-151116-7 PMID:25533962
- shha (sonic hedgehog signaling molecule a): acts upstream of or within, IMP PMID:10694427; IGI with ZFIN:ZDB-GENO-070712-5 PMID:12508225
- smo (smoothened, frizzled class receptor): acts upstream of or within, IGI with ZFIN:ZDB-GENO-000821-1 PMID:12508225
- tdgf1 (teratocarcinoma-derived growth factor 1): acts upstream of or within, IMP PMID:10694427; IMP PMID:12508225; IGI with ZFIN:ZDB-GENO-070131-2 PMID:9053309; IMP PMID:9053309
